Organism: Homo sapiens
Source: MSigDB 2026.2.Hs, GO biological process

Members (22):
- APP (amyloid beta precursor protein)
- ARRB2 (arrestin beta 2)
- BTBD9 (BTB domain containing 9)
- CXCL12 (C-X-C motif chemokine ligand 12)
- DMRT3 (doublesex and mab-3 related transcription factor 3)
- DRD1 (dopamine receptor D1)
- DRD2 (dopamine receptor D2)
- DRD4 (dopamine receptor D4)
- EN1 (engrailed homeobox 1)
- FOXA2 (forkhead box A2)
- GDNF (glial cell derived neurotrophic factor)
- INPP5F (inositol polyphosphate-5-phosphatase F)
- NLGN2 (neuroligin 2)
- NTF4 (neurotrophin 4)
- PAFAH1B1 (platelet activating factor acetylhydrolase 1b regulatory subunit 1)
- PRKN (parkin RBR E3 ubiquitin protein ligase)
- PUM1 (pumilio RNA binding family member 1)
- SEZ6 (seizure related 6 homolog)
- SEZ6L (seizure related 6 homolog like)
- SEZ6L2 (seizure related 6 homolog like 2)
- TSC1 (TSC complex subunit 1)
- TUBA1A (tubulin alpha 1a)

Set: GOBP_ADULT_LOCOMOTORY_BEHAVIOR
adult locomotory behavior
Exact source: GO:0008344
